Organism: Rattus norvegicus
Source: TISSUES (Jensen lab), knowledge channel; confidence from 1 to 5
Aspect: BrendaTissueOBO

Genes annotated directly (1):
- C3 (complement C3): confidence 4, UniProtKB-RC

Term: neutrophil
A granulocyte that is the chief phagocytic white blood cell of the blood.
Identifier: BTO:0000130
Parent terms: is a granulocyte; is a phagocyte
